# JNJ-38158471

Organism: Homo sapiens
Source: Probes & Drugs

Targets (8):
- CSF1R (colony stimulating factor 1 receptor): biochemical pActivity 6.21
- FLT1 (fms related receptor tyrosine kinase 1): biochemical pActivity 5.36
- FLT3 (fms related receptor tyrosine kinase 3): biochemical pActivity 5.32
- FLT4 (fms related receptor tyrosine kinase 4): biochemical pActivity 5.96
- KDR (kinase insert domain receptor): biochemical pActivity 7.96
- KIT (KIT proto-oncogene, receptor tyrosine kinase): biochemical pActivity 6.29
- PDGFRA (platelet derived growth factor receptor alpha): biochemical pActivity 5.96
- RET (ret proto-oncogene): biochemical pActivity 6.74
